Epas1 (endothelial PAS domain protein 1)
Mus musculus, TransmiR v3, literature

Activated microRNAs (1):
- mmu-mir-3085: brown adipocytes, ChIP, Luciferase reporter assay; PMID 35672324
